Disease: Cronkhite-Canada syndrome
Species: Rattus norvegicus
Database: Alliance of Genome Resources disease annotations
Description: A stomach disease characterized by gastrointestinal hamartomatous polyposis, alopecia, onychodystrophy, skin hyperpigmentation, and diarrhea.
Identifier: DOID:6225
Synonyms: gastric Cronkhite Canada polyposis; Gastrointestinal Polyposis; Intestinal Polyposis; polyposis, skin pigmentation, alopecia, and fingernail changes
Parent terms: is a intestinal disease; is a stomach disease
Child terms with annotated genes: familial adenomatous polyposis (14); juvenile polyposis syndrome (14); Peutz-Jeghers syndrome (1)
Evidence codes: IEA electronic annotation

Associated genes (1):
- Ank3 (ankyrin 3): implicated via orthology, IEA based on ANK3 (Hsa)

Further genes annotated to more specific terms (28):
- Acvr2a (activin A receptor type 2A)
- Acvr2b (activin A receptor type 2B)
- Apc (APC regulator of WNT signaling pathway)
- Apc2 (APC regulator of WNT signaling pathway 2)
- Axin2 (axin 2)
- Bmp2 (bone morphogenetic protein 2)
- Bmp4 (bone morphogenetic protein 4)
- Bmpr1a (bone morphogenetic protein receptor type 1A)
- Bmpr1b (bone morphogenetic protein receptor type 1B)
- Csnk1a1 (casein kinase 1, alpha 1)
- Csnk1d (casein kinase 1, delta)
- Csnk1e (casein kinase 1, epsilon)
- Dusp10 (dual specificity phosphatase 10)
- Hivep1 (HIVEP zinc finger 1)
- Hivep2 (HIVEP zinc finger 2)
- Hivep3 (HIVEP zinc finger 3)
- Ihh (Indian hedgehog signaling molecule)
- Mir155 (microRNA 155)
- Msh3 (mutS homolog 3)
- Mutyh (mutY DNA glycosylase)
- Nthl1 (nth-like DNA glycosylase 1)
- Plcg1 (phospholipase C, gamma 1)
- Rnf43 (ring finger protein 43)
- Smad1 (SMAD family member 1)
- Smad4 (SMAD family member 4)
- Smad5 (SMAD family member 5)
- Smad9 (SMAD family member 9)
- Stk11 (serine/threonine kinase 11)
